# actin filament depolymerization

Organism: Danio rerio
Source: Gene Ontology annotations
Aspect: biological process
Evidence codes: IBA biological aspect of ancestor; ISS sequence or structural similarity

Disassembly of actin filaments by the removal of actin monomers from a filament.

Genes annotated directly (3):
- cisha (cytokine inducible SH2 containing protein a): involved in, IBA
- mical2a (microtubule associated monooxygenase, calponin and LIM domain containing 2a): involved in, IBA
- twf2b (twinfilin actin-binding protein 2b): involved in, IBA

Genes annotated directly: involved in, ISS; IBA (4):
mical3b, mical3a, mical1, mical2b

Identifier: GO:0030042
Synonyms: actin depolymerization
Parent terms: is a actin polymerization or depolymerization; is a protein depolymerization
